Organism: Mus musculus
Source: PanglaoDB
Organ: Adrenal glands
Germ layer: Mesoderm

Canonical markers (25):
Agrp Cacna1d Chga Doc2b Gjd2 Igf2 Ncs1 Npy Ntrk1 P2ry1 Pik3c2a Plat Pld1 Pld2 Pnmt Rapgef2 Serpine1 Slc12a2 Slc18a1 Slc18a2 Slc26a4 Snap25 Snapin Stx1a Unc13a

Cell type: Chromaffin cells
